Organism: Xenopus tropicalis
Source: Gene Ontology annotations
Aspect: molecular function
Evidence codes: IEA electronic annotation

Genes annotated directly (2):
- ocrl (oculocerebrorenal syndrome of Lowe): enables, IEA
- inpp5b (inositol polyphosphate-5-phosphatase B): enables, IEA

Further genes annotated to more specific terms (25):
emilin2, fig4, inpp4a, inpp4b, inpp5e, inpp5j, inpp5k, LOC101731958, LOC101734556, LOC101734627, LOC101735025, LOC116409534, mtm1, mtmr1, mtmr2, mtmr3, mtmr4, mtmr6, mtmr7, pip4p1, pip4p2, pten, sec16a, synj1, synj2

GO term: phosphatidylinositol bisphosphate phosphatase activity
Catalysis of the reaction: 1-phosphatidyl-1D-myo-inositol bisphosphate + H2O = phosphatidylinositol phosphate + phosphate.
Identifier: GO:0034593
Synonyms: phosphatidyl-inositol-bisphosphate phosphatase activity
Parent terms: is a phosphatidylinositol phosphate phosphatase activity
Child terms with annotated genes: phosphatidylinositol-3,4-bisphosphate phosphatase activity (3); phosphatidylinositol-3,5-bisphosphate phosphatase activity (8); phosphatidylinositol-4,5-bisphosphate phosphatase activity (16)
